microRNA set: threonine transport (GO:0015826)
Species: Homo sapiens
Database: miEAA, GO Annotations indirect mature

microRNAs (29):
hsa-let-7b-5p, hsa-miR-124-3p, hsa-miR-128-3p, hsa-miR-1284, hsa-miR-140-3p, hsa-miR-192-5p, hsa-miR-215-5p, hsa-miR-216a-3p, hsa-miR-3138, hsa-miR-329-3p, hsa-miR-335-5p, hsa-miR-3619-3p, hsa-miR-362-3p, hsa-miR-3681-3p, hsa-miR-3941, hsa-miR-448, hsa-miR-4643, hsa-miR-4731-3p, hsa-miR-4776-5p, hsa-miR-4786-5p, hsa-miR-4789-5p, hsa-miR-4800-5p, hsa-miR-4801, hsa-miR-484, hsa-miR-603,
hsa-miR-615-3p, hsa-miR-7114-5p, hsa-miR-7974, hsa-miR-8485
